Disease: short-rib thoracic dysplasia 7 with or without polydactyly
Species: Rattus norvegicus
Database: Alliance of Genome Resources disease annotations
Description: An asphyxiating thoracic dystrophy that has material basis in homozygous or compound heterozygous mutation in the WDR35 gene on chromosome 2p21.1.
Identifier: DOID:0110090
Synonyms: short rib-polydactyly syndrome 5; short rib-polydactyly syndrome type V; SRPS5; SRTD7
Parent terms: is a asphyxiating thoracic dystrophy; is a autosomal recessive disease; is a digenic disease
Evidence codes: IEA electronic annotation

Associated genes (1):
- Wdr35 (WD repeat domain 35): implicated via orthology, IEA based on WDR35 (Hsa), Wdr35 (Mmu)
